GOBP_T_CELL_CHEMOTAXIS
Mus musculus, MSigDB 2026.2.Mm, GO biological process

T cell chemotaxis

Exact source: GO:0010818

Members (24):
- Adam10 (a disintegrin and metallopeptidase domain 10)
- Adam17 (a disintegrin and metallopeptidase domain 17)
- Ccl21a (C-C motif chemokine ligand 21 (serine))
- Ccl26 (C-C motif chemokine ligand 26)
- Ccl27a (C-C motif chemokine ligand 27A)
- Ccl3 (C-C motif chemokine ligand 3)
- Ccl5 (C-C motif chemokine ligand 5)
- Ccr2 (C-C motif chemokine receptor 2)
- Ccr7 (C-C motif chemokine receptor 7)
- Cxcl10 (C-X-C motif chemokine ligand 10)
- Cxcl12 (C-X-C motif chemokine ligand 12)
- Cxcl13 (C-X-C motif chemokine ligand 13)
- Cxcl16 (C-X-C motif chemokine ligand 16)
- Cxcr3 (C-X-C motif chemokine receptor 3)
- Gpr183 (G protein-coupled receptor 183)
- Oxsr1 (oxidative-stress responsive 1)
- Plec (plectin)
- Slc12a2 (solute carrier family 12, member 2)
- Stk39 (serine/threonine kinase 39)
- Tmem102 (transmembrane protein 102)
- Tnfsf14 (tumor necrosis factor (ligand) superfamily, member 14)
- Wnk1 (WNK lysine deficient protein kinase 1)
- Wnt5a (WNT family member 5A)
- Xcl1 (chemokine (C motif) ligand 1)
